Disease: immunodeficiency 59
Species: Danio rerio
Database: Alliance of Genome Resources disease annotations
Description: A B cell and dendritic cell deficiency characterized by granulocytopenia, B-cell and dentritic cell deficiency, recurrent septic infections of the respiratory tract, skin, and mucous membranes, and stress-induced hypoglycemia that has material basis in homozygous or compound heterozygous mutation in the HYOU1 gene on chromosome 11q23.3.
Identifier: DOID:0111974
Synonyms: granulocytopenia with immunoglobin abnormality; granulocytopenia with immunoglobulin abnormality; HYOU1-RELATED CONDITION; IMD59; immunodeficiency 59 and hypoglycemia
Parent terms: is a autosomal recessive disease; is a B cell and dendritic cell deficiency; is a agranulocytosis; is a agammaglobulinemia
Evidence codes: IEA electronic annotation

Associated genes (1):
- hyou1 (hypoxia up-regulated 1): implicated via orthology, IEA based on HYOU1 (Hsa)
